Gene list: neuron physiology variant
Species: Caenorhabditis elegans
Database: WormEnrichr library Phenotype AutoRIF
Set type: genes linked to the term through PubMed papers that mention both

Genes (29):
- aex-3 (MAP kinase-activating death domain protein)
- C56E6.2 (Ras-related protein Rab-21)
- cah-1 (Alpha-carbonic anhydrase domain-containing protein;Putative carbonic anhydrase-like protein 1)
- cah-6 (Carbonic anhydrase)
- daf-2 (Insulin-like receptor subunit beta;Protein kinase domain-containing protein;receptor protein-tyrosine kinase)
- deg-1 (Degenerin deg-1)
- epi-1 (Laminin-like protein epi-1)
- glr-1 (Glutamate receptor 1)
- hal-3 (uncharacterized protein)
- hrg-11.3 (C-type LECtin)
- kvs-1 (BTB domain-containing protein)
- mak-2 (MAP kinase-activated protein kinase mak-2)
- mec-10 (Degenerin mec-10)
- mec-12 (Detyrosinated tubulin alpha-3 chain)
- mec-4 (Degenerin mec-4)
- mec-7 (Tubulin beta-1 chain)
- nmr-1 (LITAF domain-containing protein)
- rpm-1 (E3 ubiquitin-protein ligase rpm-1)
- sel-12 (Presenilin sel-12)
- sol-1 (Suppressor of lurcher protein 1)
- sol-2 (CUB domain-containing protein)
- str-217 (G-protein coupled receptor str-217)
- ubh-1 (Ubiquitin carboxyl-terminal hydrolase)
- unc-115 (Actin-binding lim zn-finger protein limatin involved in axon guidance)
- unc-33 (Amidohydrolase-related domain-containing protein;Protein unc-33)
- unc-44 (AO66 ankyrin;Ankyrin-2;Trans-sialidase;UNC-44;ZU5 domain-containing protein)
- unc-52 (Basement membrane proteoglycan;Basement membrane-specific heparan sulfate proteoglycan core protein;Ig-like domain-containing protein)
- usp-46 (Ubiquitin carboxyl-terminal hydrolase 46)
- vab-3 (Paired box protein 6 homolog)
